glucocorticoid deficiency 4 with or without mineralocorticoid deficiency
Xenopus laevis, Alliance of Genome Resources disease annotations

A familial glucocorticoid deficiency that has material basis in homozygous or compound heterozygous mutation in the NNT gene on chromosome 5p12.

Identifier: DOID:0061243
Synonyms: GCCD4; Glucocorticoid Deficiency 4
Parent terms: is a autosomal recessive disease; is a familial glucocorticoid deficiency; is a Adrenal Insufficiency
Evidence codes: IEA electronic annotation

Associated genes (2):
- nnt.L (nicotinamide nucleotide transhydrogenase L homeolog): implicated via orthology, IEA based on NNT (Hsa)
- nnt.S (nicotinamide nucleotide transhydrogenase S homeolog): implicated via orthology, IEA based on NNT (Hsa)
